Organism: Mus musculus
Source: miEAA, NPInter mature

microRNAs (5):
mmu-miR-34b-5p, mmu-miR-34c-5p, mmu-miR-449a-5p, mmu-miR-449b, mmu-miR-449c-5p

microRNA set: Pam
